Organism: Homo sapiens
Source: Enrichr library Rare Diseases GeneRIF ARCHS4 Predictions
Set type: genes associated with a disease
Resource: https://www.ncbi.nlm.nih.gov/gene/about-generif

Genes (200):
AC013264.1, ACTR3, ADAM8, ADCY7, ADGRE5, ADORA2A, AKNA, AOAH, AP5B1, APBB1IP, APOBR, ARAP1, ARHGAP25, ARHGAP27, ARHGAP30, ARHGAP4, ARHGAP45, ARHGEF1, ARHGEF2, ARID5A, ARRB2, BCL3, CARD11, CARMIL2, CCDC88B,
CCR1, CCR5, CD4, CD48, CD53, CDC42SE1, CHST11, CORO1A, CSF2RB, CSK, CTSS, CYLD, CYTH1, CYTH4, DENND1C, DOCK10, DOCK2, DOCK8, EFHD2, EHBP1L1, EHD1, ELF4, ELL, ETS1, EVI2B,
FBRS, FGR, FMNL1, FNBP1, FURIN, GAK, GBP2, GMIP, GNAI2, GPSM3, GRK2, HCK, HCLS1, HLA-A, HLA-B, HLA-E, IGF2R, IKZF1, IL10RA, IL17RA, IL4R, IL6R, IRF1, IRF5, ISY1-RAB43,
ITGAL, ITGAM, ITGAX, JAK3, KDM2A, KDM6B, KLF13, LAPTM5, LCP1, LCP2, LGALS9, LILRB2, LILRB3, LITAF, LPXN, LSP1, LYN, MAN2B1, MAPKAPK2, MBD2, MCL1, MGAT1, MOB3A, MPEG1, MSN,
MX2, MYO1F, MYO1G, MYO9B, N4BP1, NADK, NBEAL2, NCF1, NCF2, NCKAP1L, NFKB1, NFKB2, NFKBIE, NLRC5, NOD2, OAS2, OGFR, OSCAR, PARP12, PARP14, PIK3AP1, PIK3CD, PIK3R5, PILRA, PIM3,
PLCB2, PLEKHO1, PLEKHO2, PPM1M, PPP1R18, PRKCD, PTK2B, PTPN6, PTPRC, RAB35, RAC2, RAPGEF1, RASA3, RASAL3, RASSF5, RELB, RFTN1, RHOG, RIN3, RNF149, RNF19B, RNF213, RPS6KA1, RUNX3, SASH3,
SBNO2, SELPLG, SH3BP1, SIGLEC9, SIPA1, SLAMF1, SLC15A3, SMAP2, SPI1, SSH2, STAT5A, STAT5B, STAT6, STK4, STK40, STX11, SUN2, TAGAP, TAP1, TBC1D2B, TCIRG1, TEP1, TFEB, TGFB1, THEMIS2,
TLN1, TLR2, TLR4, TLR8, TMC6, TMEM127, TNFAIP8, TNFRSF14, TNFRSF1B, TNIP1, TRAF1, TRAF3, TRAPPC10, TRIM22, TRIM25, TYK2, VASP, VAV1, WAS, WDFY4, WIPF1, XPO6, ZC3H12A, ZDHHC18, ZNFX1

Set: Lymphoma large-cell immunoblastic
